# L-lysine:L-arginine antiporter activity (GO:0106439)

Organism: Homo sapiens
Source: miEAA, GO Annotations indirect mature

microRNAs (5):
- hsa-miR-30a-3p
- hsa-miR-193b-3p
- hsa-miR-125b-5p
- hsa-miR-375-3p
- hsa-miR-98-5p
